Organism: Rattus norvegicus
Source: Rat Genome Database disease ontology annotations
Evidence codes: ISO sequence orthology

Genes annotated directly (1):
- Il12b (interleukin 12B): ISO from OMIM; ISO from ClinVar PMID:11704807

Disease: immunodeficiency 29
A primary immunodeficiency disease characterized by undetectable IL12B secretion by leukocytes and increased susceptibility to intracellular bacterial infections that has material basis in homozygous or compound heterozygous mutation in the IL12B gene on chromosome 5q33.3.
Identifier: DOID:0111950
Synonyms: IL12B deficiency; IMD29; immunodeficiency 29, mycobacteriosis; Mendelian susceptibility to mycobacterial diseases due to complete IL12B deficiency; Mendelian susceptibility to mycobacterial diseases due to complete interleukin 12B deficiency; MSMD due to complete IL12B deficiency
Parent terms: is a autosomal recessive disease; is a primary immunodeficiency disease
